glucose 6-phosphate metabolic process
Homo sapiens, Gene Ontology annotations

The chemical reactions and pathways involving glucose 6-phosphate, a monophosphorylated derivative of glucose with the phosphate group attached to C-6.

Identifier: GO:0051156
Synonyms: glucose 6-phosphate metabolism
Parent terms: is a organophosphate metabolic process; is a carbohydrate derivative metabolic process
Child terms with annotated genes: pentose-phosphate shunt (14)
Aspect: biological process
Evidence codes: IBA biological aspect of ancestor; IDA direct assay; IEA electronic annotation; IMP mutant phenotype; ISS sequence or structural similarity; TAS traceable author statement

Genes annotated directly (10):
- G6PC1 (glucose-6-phosphatase catalytic subunit 1): involved in, IEA
- G6PC3 (glucose-6-phosphatase catalytic subunit 3): involved in, IEA
- G6PD (glucose-6-phosphate dehydrogenase): involved in, IDA PMID:15858258; IDA PMID:38066190; IMP PMID:5643703; IEA
- GCK (glucokinase): involved in, IMP PMID:18322640; IMP PMID:19146401; IBA
- GPI (glucose-6-phosphate isomerase): involved in, IDA PMID:28803808; ISS; IBA; IEA
- HK1 (hexokinase 1): involved in, ISS; IBA
- HK2 (hexokinase 2): involved in, IDA PMID:29298880; IBA
- HK3 (hexokinase 3): involved in, ISS; IBA
- HKDC1 (hexokinase domain containing 1): involved in, IDA PMID:30517626; IBA
- PGM2L1 (phosphoglucomutase 2 like 1): involved in, TAS

Further genes annotated to more specific terms (13):
ACACB DERA H6PD PGD PGLS PRPS2 RBKS RPE RPEL1 RPIA SHPK TALDO1 TKT
